Organism: Homo sapiens
Source: IntOGen compendium of mutational cancer drivers

Drivers (11):
- MLLT6 (MLLT6, PHD finger containing): activating, (2% of 178 samples, TCGA_WXS_PGNG)
- FGFR1 (fibroblast growth factor receptor 1): activating, (1% of 178 samples, TCGA_WXS_PGNG)
- VHL (von Hippel-Lindau tumor suppressor): activating, (2% of 178 samples, TCGA_WXS_PGNG)
- RANBP2 (RAN binding protein 2): loss of function, (1% of 178 samples, TCGA_WXS_PGNG)
- RET (ret proto-oncogene): activating, (3% of 178 samples, TCGA_WXS_PGNG)
- EPAS1 (endothelial PAS domain protein 1): activating, (4% of 178 samples, TCGA_WXS_PGNG)
- HRAS (HRas proto-oncogene, GTPase): activating, (10% of 178 samples, TCGA_WXS_PGNG)
- NF1 (neurofibromin 1): loss of function, (7% of 178 samples, TCGA_WXS_PGNG)
- BCOR (BCL6 corepressor): activating, (1% of 178 samples, TCGA_WXS_PGNG)
- KMT2C (lysine methyltransferase 2C): activating, (1% of 178 samples, TCGA_WXS_PGNG)
- BIRC6 (baculoviral IAP repeat containing 6): loss of function, (1% of 178 samples, TCGA_WXS_PGNG)

Gene list: Driver genes in PGNG
Parent terms: is a Cancer driver genes, all tumour types
